Organism: Homo sapiens
Source: MSigDB 2026.2.Hs, GO biological process

Members (43):
AIM2 APIP CARD8 CASP1 CASP12 CASP3 CASP4 CASP5 CASP6 CASP8 DHX9 DPP9 ELANE GBP1 GBP2 GBP3 GBP5 GSDMA GSDMB GSDMC GSDMD GSDME GZMA GZMB IFI27
MAP3K20 MEFV MIR223 NAIP NINJ1 NLRC4 NLRP1 NLRP3 NLRP6 NLRP9 PYCARD TRAF1 TRAF2 TREM2 TRIM21 ZBP1 ZDHHC5 ZDHHC9

Set: GOBP_PYROPTOTIC_INFLAMMATORY_RESPONSE
pyroptotic inflammatory response
Exact source: GO:0070269
